# Arf5

Organism: Mus musculus
Source: miEAA, NPInter mature

microRNAs (13):
- mmu-miR-1906
- mmu-miR-1946b
- mmu-miR-1958
- mmu-miR-214-3p
- mmu-miR-2861
- mmu-miR-298-5p
- mmu-miR-324-3p
- mmu-miR-331-3p
- mmu-miR-370-3p
- mmu-miR-491-5p
- mmu-miR-700-3p
- mmu-miR-705
- mmu-miR-761
